GO term: tRNA cytidine N4-acetyltransferase activity
Species: Mus musculus
Database: Gene Ontology annotations
Description: Catalysis of the reaction: a cytidine in tRNA + acetyl-CoA + ATP + H2O = ADP + an N4-acetylcytidine in tRNA + CoA + H+ + phosphate.
Identifier: GO:0051392
Synonyms: tRNA N4-acetyltransferase activity
Parent terms: is a N-acetyltransferase activity; is a catalytic activity, acting on a tRNA
Aspect: molecular function
Evidence codes: IBA biological aspect of ancestor; IEA electronic annotation

Genes annotated directly (1):
- Nat10 (N-acetyltransferase 10): enables, IBA; IEA
